# thiamine-responsive megaloblastic anemia syndrome

Organism: Xenopus laevis
Source: Alliance of Genome Resources disease annotations
Evidence codes: IEA electronic annotation

A syndrome that is characterized by megaloblastic anemia, non-type I diabetes mellitus, and sensorineural deafness where the anemia and sometimes diabetes is repsonsive to high doses of thiamine, and that has material basis in homozygous mutation in the solute carrier family 19 member 2 (SLC19A2) gene on chromosome 1q24.

Associated genes (3):
- slc19a2.S (solute carrier family 19 member 2 S homeolog): implicated via orthology, IEA based on SLC19A2 (Hsa)
- slc19a2.L (solute carrier family 19 member 2 L homeolog): implicated via orthology, IEA based on SLC19A2 (Hsa)
- slc19a3.2.L (solute carrier family 19 member 3 gene 2 L homeolog): implicated via orthology, IEA based on SLC19A2 (Hsa)

Identifier: DOID:0090117
Synonyms: Abboud syndrome; Rogers syndrome; SLC19A2-RELATED CONDITION; thiamine metabolism dysfunction syndrome 1; thiamine metabolism dysfunction syndrome 1 (megaloblastic anemia, diabetes mellitus, and deafness type); thiamine-responsive anaemia syndrome
Parent terms: is a autosomal recessive disease; is a thiamine deficiency disease; is a sensorineural hearing loss; is a megaloblastic anemia; is a syndrome; is a diabetes mellitus
